Organism: Homo sapiens
Source: Human Reference Atlas ASCT+B tables
Organ: spleen
References: https://doi.org/10.1016/j.immuni.2012.09.020; https://doi.org/10.1007/s00262-015-1729-x; https://doi.org/10.1186/s13059-019-1906-x

Gene markers (2):
- FOXP3+
- IL2RA+

Protein markers (10):
- CCR7+
- CD127-
- CD25+
- CD3+
- CD4 (CD4 molecule)
- CD4+
- CD45RA+
- FOXP3+
- IL2RA (interleukin 2 receptor subunit alpha)
- PTPRC (protein tyrosine phosphatase receptor type C)

Cell type: T Regulatory Cell, spleen
Located in: Inner PALS; Outer PALS
